Relations of Homo sapiens KNL1 in MSigDB transcription factor motif sets, through Pathway Commons

KNL1 has its expression controlled by CREB1; E4F1; PITX2; STAT6.